microRNA set: transcription elongation factor complex (GO:0008023)
Species: Mus musculus
Database: miEAA, GO Annotations indirect mature

microRNAs (81):
mmu-miR-669f-3p, mmu-miR-1187, mmu-miR-30d-5p, mmu-miR-682, mmu-miR-546, mmu-miR-1955-5p, mmu-miR-26a-5p, mmu-miR-1199-5p, mmu-miR-9-5p, mmu-miR-10a-5p, mmu-miR-10b-5p, mmu-miR-467f, mmu-miR-301b-3p, mmu-miR-181a-5p, mmu-miR-1198-5p, mmu-miR-340-5p, mmu-miR-1936, mmu-miR-669h-3p, mmu-miR-3061-3p, mmu-miR-19b-3p, mmu-miR-297b-5p, mmu-miR-804, mmu-miR-665-3p, mmu-miR-362-5p, mmu-miR-883a-5p,
mmu-miR-709, mmu-miR-297b-3p, mmu-miR-495-3p, mmu-miR-466n-3p, mmu-miR-362-3p, mmu-miR-706, mmu-miR-425-5p, mmu-miR-466l-3p, mmu-miR-1195, mmu-miR-1a-3p, mmu-miR-466p-5p, mmu-miR-384-5p, mmu-miR-324-3p, mmu-miR-466a-5p, mmu-miR-30b-5p, mmu-miR-339-5p, mmu-let-7b-5p, mmu-miR-876-5p, mmu-miR-1192, mmu-miR-30a-5p, mmu-miR-298-5p, mmu-miR-22-3p, mmu-miR-331-5p, mmu-miR-1946a, mmu-miR-297a-5p,
mmu-miR-3473c, mmu-miR-675-3p, mmu-miR-466q, mmu-miR-3089-5p, mmu-miR-410-3p, mmu-miR-30c-5p, mmu-miR-345-5p, mmu-miR-3065-5p, mmu-miR-511-3p, mmu-miR-5101, mmu-miR-450b-5p, mmu-miR-3961, mmu-miR-146a-5p, mmu-miR-342-3p, mmu-miR-3082-5p, mmu-miR-466e-5p, mmu-miR-378a-3p, mmu-miR-329-3p, mmu-miR-669e-5p, mmu-miR-297c-5p, mmu-miR-466f-3p, mmu-miR-350-3p, mmu-miR-344d-3p, mmu-miR-669k-3p, mmu-miR-669d-5p,
mmu-miR-17-5p, mmu-miR-344e-3p, mmu-miR-3084-3p, mmu-miR-3962, mmu-miR-146b-5p, mmu-miR-30e-5p
